inositol-1,4,5-trisphosphate 5-phosphatase activity
Macaca mulatta, Gene Ontology annotations

Catalysis of the reaction: 1D-myo-inositol 1,4,5-trisphosphate + H2O = 1D-myo-inositol 1,4-bisphosphate + phosphate.

Identifier: GO:0052658
Parent terms: is a inositol-polyphosphate 5-phosphatase activity
Aspect: molecular function
Evidence codes: IBA biological aspect of ancestor; IEA electronic annotation

Genes annotated directly (6):
- INPP5A (inositol polyphosphate-5-phosphatase A): enables, IEA
- INPP5B (inositol polyphosphate-5-phosphatase B): enables, IEA; IBA
- INPP5K (inositol polyphosphate-5-phosphatase K): enables, IEA
- OCRL (OCRL inositol polyphosphate-5-phosphatase): enables, IEA
- SYNJ1 (synaptojanin 1): enables, IBA; IEA
- SYNJ2 (synaptojanin 2): enables, IBA
